Organism: Homo sapiens
Source: Rat Genome Database disease ontology annotations
Evidence codes: ISS sequence or structural similarity

Genes annotated directly (1):
- COPG1 (coat protein complex I subunit gamma 1): ISS from MouseDO

Disease: polyclonal hypergammaglobulinemia
Identifier: DOID:2344
Parent terms: is a plasma protein metabolism disease
